mannose-ethanolamine phosphotransferase activity
Rattus norvegicus, Gene Ontology annotations

Catalysis of the transfer of ethanolamine phosphate to a mannose residue in the GPI lipid precursor.

Identifier: GO:0051377
Synonyms: addition of ethanolamine phosphate to mannose of GPI precursor; EtN-P transferase activity
Parent terms: is a phosphotransferase activity, for other substituted phosphate groups
Aspect: molecular function
Evidence codes: IBA biological aspect of ancestor; IEA electronic annotation; ISO sequence orthology

Genes annotated directly (3):
- Pign (phosphatidylinositol glycan anchor biosynthesis, class N): enables, IEA; ISO
- Pigo (phosphatidylinositol glycan anchor biosynthesis, class O): enables, IEA; ISO
- Pigg (phosphatidylinositol glycan anchor biosynthesis, class G): enables, IEA; IBA; ISO
